# Abnormal Male Meiosis MP:0005169

Organism: Mus musculus
Source: Enrichr library MGI Mammalian Phenotype Level 4 2024
Set type: genes associated with a phenotype
Resource: http://www.informatics.jax.org/

Genes (82):
- Adad2 (adenosine deaminase domain containing 2)
- Ago4 (argonaute RISC catalytic subunit 4)
- Asz1 (ankyrin repeat, SAM and basic leucine zipper domain containing 1)
- Brme1 (break repair meiotic recombinase recruitment factor 1)
- Btrc (beta-transducin repeat containing protein)
- C14ORF39
- Ccne2 (cyclin E2)
- Cdk2 (cyclin dependent kinase 2)
- Cdkn2d (cyclin dependent kinase inhibitor 2D)
- Cep250 (centrosomal protein 250)
- Cep63 (centrosomal protein 63)
- Chtf18 (CTF18, chromosome transmission fidelity factor 18)
- Ctcfl (CCCTC-binding factor like)
- Cul4a (cullin 4A)
- Cyp26b1 (cytochrome P450, family 26, subfamily b, polypeptide 1)
- Dcaf17 (DDB1 and CUL4 associated factor 17)
- Dmc1 (DNA meiotic recombinase 1)
- Dmrt1 (doublesex and mab-3 related transcription factor 1)
- Dmrtb1 (DMRT-like family B with proline-rich C-terminal, 1)
- Egr4 (early growth response 4)
- Ehd1 (EH-domain containing 1)
- Ewsr1 (Ewing sarcoma breakpoint region 1)
- Exo1 (exonuclease 1)
- Fanca (Fanconi anemia, complementation group A)
- Fancd2 (Fanconi anemia, complementation group D2)
- Fbxo38 (F-box protein 38)
- Fus (fused in sarcoma)
- Hadh (hydroxyacyl-Coenzyme A dehydrogenase)
- Hormad1 (HORMA domain containing 1)
- Hormad2 (HORMA domain containing 2)
- Hsf2 (heat shock factor 2)
- Hsf2bp (heat shock transcription factor 2 binding protein)
- Hsp90aa1 (heat shock protein 90, alpha (cytosolic), class A member 1)
- Hspa2 (heat shock protein family A (Hsp70) member 2)
- Ift56 (intraflagellar transport 56)
- Katnb1 (katanin p80 (WD40-containing) subunit B 1)
- Kctd19 (potassium channel tetramerisation domain containing 19)
- M1ap (meiosis 1 associated protein)
- Mael (maelstrom spermatogenic transposon silencer)
- Mcph1 (microcephaly, primary autosomal recessive 1)
- Mei1 (meiotic double-stranded break formation protein 1)
- Meikin (meiotic kinetochore factor)
- Meiosin (meiosis initiator)
- Mir202 (microRNA 202)
- Mlh1 (mutL homolog 1)
- Mlh3 (mutL homolog 3)
- Mnd1 (meiotic nuclear divisions 1)
- Mov10l1 (Mov10 like RISC complex RNA helicase 1)
- Msh4 (mutS homolog 4)
- Msh5 (mutS homolog 5)
- Ndc1 (NDC1 transmembrane nucleoporin)
- Ndrg3 (N-myc downstream regulated gene 3)
- Nos2 (nitric oxide synthase 2, inducible)
- Nxf2 (nuclear RNA export factor 2)
- Pms2 (PMS1 homolog2, mismatch repair system component)
- Ppp1cc (protein phosphatase 1 catalytic subunit gamma)
- Psmc3ip (proteasome (prosome, macropain) 26S subunit, ATPase 3, interacting protein)
- Rad21l (RAD21-like (S. pombe))
- Ranbp9 (RAN binding protein 9)
- Rec114 (REC114 meiotic recombination protein)
- Rec8 (REC8 meiotic recombination protein)
- Rnf17 (ring finger protein 17)
- Setx (senataxin)
- Smc1b (structural maintenance of chromosomes 1B)
- Spast (spastin)
- Spdya (speedy/RINGO cell cycle regulator family, member A)
- Spo11 (SPO11 initiator of meiotic double stranded breaks)
- Stag3 (STAG3 cohesin complex component)
- Stra8 (stimulated by retinoic acid gene 8)
- Sun1 (Sad1 and UNC84 domain containing 1)
- Syce2 (synaptonemal complex central element protein 2)
- Syce3 (synaptonemal complex central element protein 3)
- Sycp1 (synaptonemal complex protein 1)
- Tafazzin (tafazzin, phospholipid-lysophospholipid transacylase)
- Terb1 (telomere repeat binding bouquet formation protein 1)
- Tex11 (testis expressed gene 11)
- Tex12 (testis expressed 12)
- Tex19.1 (testis expressed gene 19.1)
- Top3b (topoisomerase (DNA) III beta)
- Ube2b (ubiquitin-conjugating enzyme E2B)
- Wdr62 (WD repeat domain 62)
- Zfp541 (zinc finger protein 541)
